# guanosine catabolic process

Organism: Schizosaccharomyces pombe
Source: Gene Ontology annotations
Aspect: biological process
Evidence codes: IBA biological aspect of ancestor

The chemical reactions and pathways resulting in the breakdown of guanine, guanine riboside, a nucleoside with a wide species distribution.

Genes annotated directly (1):
- SPOM_SPAC1805.16C (purine nucleoside phosphorylase): involved in, IBA

Identifier: GO:0046115
Synonyms: guanosine breakdown; guanosine catabolism; guanosine degradation
Parent terms: is a guanosine metabolic process; is a guanosine-containing compound catabolic process
